Long QT Syndrome
Homo sapiens, Enrichr library DisGeNET

Set type: genes associated with a disease
Resource: https://www.disgenet.org

Genes (72):
AKAP9, ALG10, ALG10B, ANK2, AR, CACNA1C, CALM1, CALM2, CALM3, CAV3, CAVIN1, CD59, CFTR, CRX, CUZD1, CYP1A1, DMBT1, DNM2, DSP, FUT2BP, FXN, GAST, GJA5, GJB3, HRAS,
HSPA4, KCNA3, KCNA4, KCNA5, KCNB1, KCND2, KCND3, KCNE1, KCNE2, KCNE3, KCNE5, KCNH2, KCNJ2, KCNJ5, KCNJ9, KCNK3, KCNQ1, KCNQ1-AS1, KCNQ2, KCNQ3, KCNQ4, LYPD4, MINK1, MUC2, MYBPC3,
MYH7, NOS1AP, PELI1, POMC, PRDM6, PTEN, RPGR, RWS, RYR2, SCD, SCN1B, SCN4B, SCN5A, SLC2A5, SLN, SNTA1, SQLE, SSUH2, TAT, TECRL, TRDN, ZC4H2
